Organism: Mus musculus
Source: Gene Ontology annotations
Aspect: biological process
Evidence codes: ISO sequence orthology

Genes annotated directly (1):
- Sema6a (sema domain, transmembrane domain (TM), and cytoplasmic domain, (semaphorin) 6A): involved in, ISO

GO term: negative regulation of cell adhesion involved in sprouting angiogenesis
Any process that stops, prevents or reduces the frequency, rate or extent of cell adhesion involved in sprouting angiogenesis.
Identifier: GO:0106089
Parent terms: is a negative regulation of cell adhesion; is a negative regulation of sprouting angiogenesis
Regulates: negatively regulates cell adhesion involved in sprouting angiogenesis
